nucleic acid-templated transcription (GO:0097659)
Saccharomyces cerevisiae, YeastEnrichr library GO Biological Process 2018

Set type: genes annotated to a Gene Ontology biological process

Genes (11):
- GAT4 (Gat4p)
- BUR2 (Bur2p)
- BRE2 (Bre2p)
- TYE7 (Tye7p)
- THO1 (Tho1p)
- TEA1 (Tea1p)
- SGV1 (cyclin-dependent serine/threonine protein kinase SGV1)
- SWT1 (mRNA-processing endoribonuclease)
- SKN7 (kinase-regulated stress-responsive transcription factor SKN7)
- GAT3 (Gat3p)
- STB5 (Stb5p)
